Organism: Sus scrofa
Source: miEAA, miRBase Chromosomes precursor

microRNAs (1):
- ssc-mir-9839

microRNA set: Chromosome UScaf689
